# GO0043237 laminin 1 binding

Organism: Mus musculus
Source: miEAA, miRWalk GO mature

microRNAs (5):
mmu-miR-425-5p, mmu-miR-181a-5p, mmu-let-7b-5p, mmu-miR-17-5p, mmu-miR-30e-5p
